amyloid-beta formation (GO:0034205)
Danio rerio, FishEnrichr library GO Biological Process GeneRIF Predicted zscore

Set type: genes predicted for the term from their co-expression with genes already linked to it

Genes (70):
- crispld2 (cysteine rich secretory protein LCCL domain containing 2)
- hspb1 (heat shock protein family B (small) member 1)
- smad3b (SMAD family member 3b)
- ripply1 (ripply transcriptional repressor 1)
- slc24a5 (solute carrier family 24 member 5)
- rpl22 (ribosomal protein L22)
- epha4a (eph receptor A4a)
- sfrp5 (secreted frizzled-related protein 5)
- bmp16 (bone morphogenetic protein 16)
- cry4 (cryptochrome circadian regulator 4)
- zbtb4 (zinc finger and BTB domain containing 4)
- ext2 (exostosin glycosyltransferase 2)
- cntn1b (contactin 1b)
- mtbl (metallothionein-B-like)
- rest (RE1-silencing transcription factor)
- slc17a7a (solute carrier family 17 member 7a)
- cdx4 (caudal type homeobox 4)
- wt1a (WT1 transcription factor a)
- tspan36 (tetraspanin 36)
- atp6v0ca (ATPase H+ transporting V0 subunit ca)
- foxc1b (forkhead box C1b)
- tmsb4x (thymosin beta 4 X-linked)
- msna (moesin a)
- gja4 (gap junction protein alpha 4)
- snap25a (synaptosome associated protein 25a)
- s100b (S100 calcium binding protein, beta (neural))
- th2 (tyrosine hydroxylase 2)
- slc4a4a (solute carrier family 4 member 4a)
- furina (furin, paired basic amino acid cleaving enzyme a)
- bmp2b (bone morphogenetic protein 2b)
- tnfsf13b (TNF superfamily member 13b)
- gata2a (GATA binding protein 2a)
- slc35c1 (solute carrier family 35 member C1)
- clstn1 (calsyntenin 1)
- chd5 (chromodomain helicase DNA binding protein 5)
- swap70b (switching B cell complex subunit SWAP70b)
- traf6 (TNF receptor-associated factor 6)
- mlc1 (modulator of VRAC current 1)
- zap70 (zeta chain of T cell receptor associated protein kinase 70)
- hdac3 (histone deacetylase 3)
- otx2a (orthodenticle homeobox 2a)
- il7r (interleukin 7 receptor)
- pth2 (parathyroid hormone 2)
- slc1a2b (solute carrier family 1 member 2b)
- her7 (hairy and enhancer of split related-7)
- klf4 (KLF transcription factor 4)
- msgn1 (mesogenin 1)
- cplx2a (complexin 2a)
- ndrg4 (NDRG family member 4)
- ccr7 (C-C motif chemokine receptor 7)
- adgrg1 (adhesion G protein-coupled receptor G1)
- mitfa (melanocyte inducing transcription factor a)
- rab11a (RAB11a, member RAS oncogene family)
- apln (apelin)
- gja1b (gap junction protein alpha 1b)
- her1 (hairy-related 1)
- eif1axb (eukaryotic translation initiation factor 1A X-linked b)
- flna (filamin A, alpha (actin binding protein 280))
- rab5aa (RAB5A, member RAS oncogene family, a)
- pmela (premelanosome protein a)
- spry4 (sprouty homolog 4 (Drosophila))
- ccdc136b (coiled-coil domain containing 136b)
- cdx1a (caudal type homeobox 1a)
- hsf4 (heat shock transcription factor 4)
- cisha (cytokine inducible SH2 containing protein a)
- cxcl18b (chemokine (C-X-C motif) ligand 18b)
- dpy30 (dpy-30 histone methyltransferase complex regulatory subunit)
- def6a (DEF6 guanine nucleotide exchange factor a)
- tp63 (tumor protein p63)
- crhb (corticotropin releasing hormone b)
